Cell type: Ecm.rearrangement, Embryonic fibroblasts
Species: Mus musculus
Database: singleCellBase
Papers: Optimal-Transport Analysis of Single-Cell Gene Expression Identifies Developmental Trajectories in Reprogramming
Tissue: Embryonic fibroblasts

Markers, PMID 30712874 (36):
- Pomt1 (protein-O-mannosyltransferase 1)
- Grem1 (gremlin 1, DAN family BMP antagonist)
- Adamtsl2 (ADAMTS-like 2)
- Spint1 (serine protease inhibitor, Kunitz type 1)
- Fkbp1a (FK506 binding protein 1a)
- Fmod (fibromodulin)
- Nox1 (NADPH oxidase 1)
- Col5a1 (collagen, type V, alpha 1)
- Cst3 (cystatin C)
- Hsd17b12 (hydroxysteroid (17-beta) dehydrogenase 12)
- Olfml2a (olfactomedin-like 2A)
- Gsn (gelsolin)
- Lamc1 (laminin, gamma 1)
- Col3a1 (collagen, type III, alpha 1)
- Col4a3 (collagen, type IV, alpha 3)
- Ddr2 (discoidin domain receptor family, member 2)
- Creb3l1 (cAMP responsive element binding protein 3-like 1)
- Serpinb5 (serine (or cysteine) peptidase inhibitor, clade B, member 5)
- Atp7a (ATPase, copper transporting, alpha polypeptide)
- Col5a2 (collagen, type V, alpha 2)
- Col19a1 (collagen, type XIX, alpha 1)
- Eng (endoglin)
- Elf3 (E74-like factor 3)
- Tnr (tenascin R)
- Tgfb2 (transforming growth factor, beta 2)
- Ihh (Indian hedgehog)
- Sulf1 (sulfatase 1)
- Wt1 (WT1 transcription factor)
- Dpt (dermatopontin)
- Fn1 (fibronectin 1)
- Lmx1b (LIM homeobox transcription factor 1 beta)
- Mmp9 (matrix metallopeptidase 9)
- Col4a4 (collagen, type IV, alpha 4)
- Olfml2b (olfactomedin-like 2B)
- Sulf2 (sulfatase 2)
- Itga8 (integrin alpha 8)
